Gene list: LIVER FETAL LUNG NODE1634
Species: Homo sapiens
Database: SignatureDB (Staudt laboratory)

Genes (32):
- AGXT
- AHSG
- ALB
- ALDOB
- AMBP
- APOA1
- APOA2
- APOB
- APOC2
- APOC3
- APOH
- CPS1
- F2
- FABP1
- FGA
- FGB
- FGG
- HMGCS2
- HPD
- HPX
- ITIH1
- ITIH2
- ITIH4
- LBP
- LIPC
- MAT1A
- ORM1
- ORM2
- PLG
- SERPINC1
- TM4SF4
- VTN
